ECL-cell: CHGA and Histamine Synthesis
Homo sapiens, Enrichr library Elsevier Pathway Collection

Set type: genes taking part in a curated pathway
Resource: http://www.transgene.ru/disease-pathways/

Genes (21):
ADCYAP1R1, CCKBR, CHGA, CREB1, CXCL8, GNAI3, GNAO1, GNAQ, GNAS, HDC, IL2, INS, ITPR1, PCSK1, PCSK2, PIEZO2, PLCB1, SLC18A2, SP1, SSTR2, VIPR1
